protein-malonyllysine demalonylase activity
Dictyostelium discoideum, Gene Ontology annotations

Catalysis of the reaction: N(6)-malonyl-L-lysyl-[protein] + NAD+ + H2O = 2''-O-malonyl-ADP-D-ribose + nicotinamide + L-lysyl-[protein].

Identifier: GO:0036054
Synonyms: peptidyl-malonyllysine demalonylase activity; protein lysine demalonylation activity; protein malonyl lysine demalonylation activity
Parent terms: is a hydrolase activity, acting on carbon-nitrogen (but not peptide) bonds, in linear amides; is a catalytic activity, acting on a protein
Aspect: molecular function
Evidence codes: IBA biological aspect of ancestor

Genes annotated directly (1):
- sir2E (NAD(+)-dependent deacetylase, silent information regulator protein family protein): enables, IBA
